microRNA set: Lung Disease [unspecific]
Species: Homo sapiens
Database: miEAA, HMDD precursor

microRNAs (2):
- hsa-mir-210
- hsa-mir-106b
